Organism: Homo sapiens
Source: SignatureDB (Staudt laboratory)

Genes (18):
- AMPD3
- BCL6
- CASD1
- CHGB
- CHI3L2
- CXCL13
- KSR2
- NCKAP1
- PHACTR2
- PITPNC1
- PON2
- POU2AF1
- PPP1CC
- SH2D1A
- STK39
- TBC1D4
- TOX
- ZNF638

Set: GC T HELPER UP CHTANOVA AND KIM
